Organism: Homo sapiens
Source: Enrichr library Jensen COMPARTMENTS
Set type: proteins located in a subcellular compartment
Resource: http://compartments.jensenlab.org/

Genes (46):
AFF1, AFF4, CCNT1, CCNT2, CDC73, CDK9, CTR9, EAF1, EAF2, ELL, ELL2, ELL3, ELOA, ELOA2, ELOA3BP, ELOA3DP, ELOA3P, ELOB, ELOC, ELOF1, ELP1, ELP2, ELP3, ELP4, ERCC6,
ICE1, ICE2, LEO1, MLLT1, MLLT3, NELFA, NELFB, NELFCD, NELFE, NUFIP1, PAF1, PEX2, RTF1, SUPT16H, SUPT4H1, SUPT5H, SUPT6H, TCEA2, THOC7, TTF2, ZC3H8

Set: Transcription elongation factor complex
